Organism: Homo sapiens
Source: Harmonizome dataset GO Biological Process Annotations
Set type: biological process
Association: gene-biological process associations from curated gene annotations
Measurement: association by literature curation

Genes (18):
- NLRC4 (NLR family CARD domain containing 4)
- NOD1 (nucleotide binding oligomerization domain containing 1)
- PARG (poly(ADP-ribose) glycohydrolase)
- SSC5D (scavenger receptor cysteine rich family member with 5 domains)
- TLR1 (toll like receptor 1)
- TLR2 (toll like receptor 2)
- NOD2 (nucleotide binding oligomerization domain containing 2)
- PGLYRP1 (peptidoglycan recognition protein 1)
- TREM2 (triggering receptor expressed on myeloid cells 2)
- PGLYRP3 (peptidoglycan recognition protein 3)
- CD1D (CD1d molecule)
- PGLYRP2 (peptidoglycan recognition protein 2)
- LY96 (lymphocyte antigen 96)
- PGLYRP4 (peptidoglycan recognition protein 4)
- SCARB1 (scavenger receptor class B member 1)
- TLR6 (toll like receptor 6)
- LBP (lipopolysaccharide binding protein)
- TLR4 (toll like receptor 4)

Gene list: detection of external biotic stimulus
The series of events in which an external biotic stimulus is detected and converted into a molecular signal. An external biotic stimulus is defined as one caused or produced by a living organism other than the one being stimulated. (Gene Ontology, GO_0098581)
Link: http://amigo.geneontology.org/amigo/term/GO:0098581
